Macrophages
Homo sapiens, xCell

Signature 1 from BLUEPRINT (69):
VSIG4 LAIR1 STX4 HAMP LILRB5 TRAPPC2L CD84 MDH1 P2RX7 TYROBP FDX1 MS4A4A CD163 ATP6AP2 SIGLEC7 COMMD9 TMEM126B ATP6V0C RAC1 M6PR ARHGEF11 HEXB ACP2 TREM2 LILRB4
ARL8B CD48 FCER1G FTL ADAMDEC1 CIAO1 LY86 KCNJ5 CCR1 HEXA CYBB VAMP8 FPR3 PRDX3 SDS CD9 BAIAP2 SPG21 ERP29 CLCN7 CCL22 NUBP1 CRYBB1 ORMDL2 FERRY3
SLAMF8 MARCO ATP6V0E1 SIGLEC9 C1QA TMEM70 ELOC UBE2D4 ATP6V1F ATOX1 HS3ST2 ZZZ3 ATP6V1E1 FKBP15 YIF1B ARPC4 FOLR2 GUF1 CCL8

Signature 2 from BLUEPRINT (111):
- TMEM70 (transmembrane protein 70)
- MAPK13 (mitogen-activated protein kinase 13)
- MARCO (macrophage receptor with collagenous structure)
- C1QA (complement C1q A chain)
- DNAJC13 (DnaJ heat shock protein family (Hsp40) member C13)
- WDR11 (WD repeat domain 11)
- GUF1 (GTP binding elongation factor GUF1)
- PMFBP1 (polyamine modulated factor 1 binding protein 1)
- FOLR2 (folate receptor beta)
- RB1 (RB transcriptional corepressor 1)
- FERRY3 (FERRY endosomal RAB5 effector complex subunit 3)
- SIGLEC9 (sialic acid binding Ig like lectin 9)
- KCTD5 (potassium channel tetramerization domain containing 5)
- NDUFS3 (NADH:ubiquinone oxidoreductase core subunit S3)
- UQCRC2 (ubiquinol-cytochrome c reductase core protein 2)
- CD84 (CD84 molecule)
- ORMDL2 (ORMDL sphingolipid biosynthesis regulator 2)
- SPG21 (SPG21 abhydrolase domain containing, maspardin)
- SNX3 (sorting nexin 3)
- PRDX3 (peroxiredoxin 3)
- LY86 (lymphocyte antigen 86)
- SLAMF8 (SLAM family member 8)
- ATOX1 (antioxidant 1 copper chaperone)
- UQCR11 (ubiquinol-cytochrome c reductase, complex III subunit XI)
- ADAMDEC1 (ADAM like decysin 1)
- SLC66A1 (solute carrier family 66 member 1)
- P2RX7 (purinergic receptor P2X 7)
- TMEM126B (transmembrane protein 126B)
- NUBP1 (NUBP iron-sulfur cluster assembly factor 1, cytosolic)
- NDUFB3 (NADH:ubiquinone oxidoreductase subunit B3)
- COMMD9 (COMM domain containing 9)
- ARHGEF11 (Rho guanine nucleotide exchange factor 11)
- PPCS (phosphopantothenoylcysteine synthetase)
- FCER1G (Fc epsilon receptor Ig)
- SLC31A1 (solute carrier family 31 member 1)
- ITGB1BP1 (integrin subunit beta 1 binding protein 1)
- LILRB5 (leukocyte immunoglobulin like receptor B5)
- ATP6V0E1 (ATPase H+ transporting V0 subunit e1)
- CIAO1 (cytosolic iron-sulfur assembly component 1)
- ELOC (elongin C)
- ACP2 (acid phosphatase 2, lysosomal)
- FKBP15 (FKBP prolyl isomerase family member 15)
- SDS (serine dehydratase)
- UQCR10 (ubiquinol-cytochrome c reductase, complex III subunit X)
- LAMP1 (lysosome associated membrane protein 1)
- ATP6V0C (ATPase H+ transporting V0 subunit c)
- VAMP8 (vesicle associated membrane protein 8)
- PCMT1 (protein-L-isoaspartate (D-aspartate) O-methyltransferase)
- MS4A6A (membrane spanning 4-domains A6A)
- ATP6V1E1 (ATPase H+ transporting V1 subunit E1)
- HEXA (hexosaminidase subunit alpha)
- COMMD8 (COMM domain containing 8)
- ADCK2 (aarF domain containing kinase 2)
- ERP29 (endoplasmic reticulum protein 29)
- PSME1 (proteasome activator subunit 1)
- CMKLR1 (chemerin chemokine-like receptor 1)
- COX7B (cytochrome c oxidase subunit 7B)
- ZZZ3 (zinc finger ZZ-type containing 3)
- TREM2 (triggering receptor expressed on myeloid cells 2)
- TYROBP (transmembrane immune signaling adaptor TYROBP)
- CCL22 (C-C motif chemokine ligand 22)
- COX8A (cytochrome c oxidase subunit 8A)
- CLCN7 (Cl-/H+ antiporter 7)
- TMEM9B (TMEM9 domain family member B)
- CD48 (CD48 molecule)
- LAIR1 (leukocyte associated immunoglobulin like receptor 1)
- FPR3 (formyl peptide receptor 3)
- MRS2 (magnesium transporter MRS2)
- KCNJ5 (potassium inwardly rectifying channel subfamily J member 5)
- STAB1 (stabilin 1)
- DNASE2B (deoxyribonuclease 2 beta)
- BAIAP2 (BAR/IMD domain containing adaptor protein 2)
- S1PR2 (sphingosine-1-phosphate receptor 2)
- SUMO3 (small ubiquitin like modifier 3)
- TRAPPC2L (trafficking protein particle complex subunit 2L)
- CD9 (CD9 molecule)
- TPP1 (tripeptidyl peptidase 1)
- FTL (ferritin light chain)
- HS3ST2 (heparan sulfate-glucosamine 3-sulfotransferase 2)
- HEXB (hexosaminidase subunit beta)
- YIF1B (Yip1 interacting factor homolog B, membrane trafficking protein)
- ARL8B (ARF like GTPase 8B)
- VSIG4 (V-set and immunoglobulin domain containing 4)
- ARPC4 (actin related protein 2/3 complex subunit 4)
- NOP10 (NOP10 ribonucleoprotein)
- MS4A4A (membrane spanning 4-domains A4A)
- HIGD2A (HIG1 hypoxia inducible domain family member 2A)
- HAMP (hepcidin antimicrobial peptide)
- SLC38A7 (solute carrier family 38 member 7)
- FDX1 (ferredoxin 1)
- CD63 (CD63 molecule)
- ATP6V1F (ATPase H+ transporting V1 subunit F)
- CRYBB1 (crystallin beta B1)
- ATP6AP2 (ATPase H+ transporting accessory protein 2)
- CD163 (CD163 molecule)
- CLEC5A (C-type lectin domain containing 5A)
- COX5A (cytochrome c oxidase subunit 5A)
- CYBB (cytochrome b-245 beta chain)
- CCR1 (C-C motif chemokine receptor 1)
- LILRB4 (leukocyte immunoglobulin like receptor B4)
- SNX2 (sorting nexin 2)
- NDUFS6 (NADH:ubiquinone oxidoreductase subunit S6)
- SIGLEC7 (sialic acid binding Ig like lectin 7)
- CYBA (cytochrome b-245 alpha chain)
- UBE2D4 (ubiquitin conjugating enzyme E2 D4)
- COX5B (cytochrome c oxidase subunit 5B)
- SDHD (succinate dehydrogenase complex subunit D)
- SCAMP2 (secretory carrier membrane protein 2)
- GLB1 (galactosidase beta 1)
- MRPL40 (mitochondrial ribosomal protein L40)
- CCL8 (C-C motif chemokine ligand 8)

Signature 3 from BLUEPRINT (85):
- CD163 (CD163 molecule)
- CIAO1 (cytosolic iron-sulfur assembly component 1)
- COX8A (cytochrome c oxidase subunit 8A)
- PPCS (phosphopantothenoylcysteine synthetase)
- CRYBB1 (crystallin beta B1)
- CLEC5A (C-type lectin domain containing 5A)
- MRPL40 (mitochondrial ribosomal protein L40)
- KCNJ5 (potassium inwardly rectifying channel subfamily J member 5)
- SIGLEC7 (sialic acid binding Ig like lectin 7)
- ACP2 (acid phosphatase 2, lysosomal)
- ATP6AP2 (ATPase H+ transporting accessory protein 2)
- SPG21 (SPG21 abhydrolase domain containing, maspardin)
- CD84 (CD84 molecule)
- SLAMF8 (SLAM family member 8)
- TMEM126B (transmembrane protein 126B)
- SNX2 (sorting nexin 2)
- ARPC4 (actin related protein 2/3 complex subunit 4)
- UQCR11 (ubiquinol-cytochrome c reductase, complex III subunit XI)
- ARHGEF11 (Rho guanine nucleotide exchange factor 11)
- P2RX7 (purinergic receptor P2X 7)
- STAB1 (stabilin 1)
- ZZZ3 (zinc finger ZZ-type containing 3)
- CD9 (CD9 molecule)
- NDUFB3 (NADH:ubiquinone oxidoreductase subunit B3)
- SCAMP2 (secretory carrier membrane protein 2)
- YIF1B (Yip1 interacting factor homolog B, membrane trafficking protein)
- HAMP (hepcidin antimicrobial peptide)
- UBE2D4 (ubiquitin conjugating enzyme E2 D4)
- KCTD5 (potassium channel tetramerization domain containing 5)
- ITGB1BP1 (integrin subunit beta 1 binding protein 1)
- SIGLEC9 (sialic acid binding Ig like lectin 9)
- GUF1 (GTP binding elongation factor GUF1)
- LY86 (lymphocyte antigen 86)
- WDR11 (WD repeat domain 11)
- FDX1 (ferredoxin 1)
- ATP6V0C (ATPase H+ transporting V0 subunit c)
- CD63 (CD63 molecule)
- ADAMDEC1 (ADAM like decysin 1)
- FERRY3 (FERRY endosomal RAB5 effector complex subunit 3)
- TMEM70 (transmembrane protein 70)
- CCL22 (C-C motif chemokine ligand 22)
- TYROBP (transmembrane immune signaling adaptor TYROBP)
- PMFBP1 (polyamine modulated factor 1 binding protein 1)
- ADCK2 (aarF domain containing kinase 2)
- FPR3 (formyl peptide receptor 3)
- ARL8B (ARF like GTPase 8B)
- TREM2 (triggering receptor expressed on myeloid cells 2)
- C1QA (complement C1q A chain)
- COMMD9 (COMM domain containing 9)
- ERP29 (endoplasmic reticulum protein 29)
- ATP6V1E1 (ATPase H+ transporting V1 subunit E1)
- CLCN7 (Cl-/H+ antiporter 7)
- FOLR2 (folate receptor beta)
- CCL8 (C-C motif chemokine ligand 8)
- LAIR1 (leukocyte associated immunoglobulin like receptor 1)
- HS3ST2 (heparan sulfate-glucosamine 3-sulfotransferase 2)
- LAMP1 (lysosome associated membrane protein 1)
- MAPK13 (mitogen-activated protein kinase 13)
- ATP6V0E1 (ATPase H+ transporting V0 subunit e1)
- FKBP15 (FKBP prolyl isomerase family member 15)
- HEXB (hexosaminidase subunit beta)
- FCER1G (Fc epsilon receptor Ig)
- CCR1 (C-C motif chemokine receptor 1)
- NDUFS6 (NADH:ubiquinone oxidoreductase subunit S6)
- MARCO (macrophage receptor with collagenous structure)
- MS4A6A (membrane spanning 4-domains A6A)
- UQCRC2 (ubiquinol-cytochrome c reductase core protein 2)
- NOP10 (NOP10 ribonucleoprotein)
- ATOX1 (antioxidant 1 copper chaperone)
- HEXA (hexosaminidase subunit alpha)
- SNX3 (sorting nexin 3)
- LILRB4 (leukocyte immunoglobulin like receptor B4)
- VAMP8 (vesicle associated membrane protein 8)
- COX5A (cytochrome c oxidase subunit 5A)
- FTL (ferritin light chain)
- VSIG4 (V-set and immunoglobulin domain containing 4)
- ELOC (elongin C)
- MS4A4A (membrane spanning 4-domains A4A)
- LILRB5 (leukocyte immunoglobulin like receptor B5)
- ORMDL2 (ORMDL sphingolipid biosynthesis regulator 2)
- CD48 (CD48 molecule)
- CYBB (cytochrome b-245 beta chain)
- DNAJC13 (DnaJ heat shock protein family (Hsp40) member C13)
- SDS (serine dehydratase)
- ATP6V1F (ATPase H+ transporting V1 subunit F)

Signature 1 from FANTOM (17):
- MYOZ1 (myozenin 1)
- ACP2 (acid phosphatase 2, lysosomal)
- HAMP (hepcidin antimicrobial peptide)
- CD84 (CD84 molecule)
- MSR1 (macrophage scavenger receptor 1)
- VSIG4 (V-set and immunoglobulin domain containing 4)
- CHIT1 (chitinase 1)
- HK3 (hexokinase 3)
- CLEC5A (C-type lectin domain containing 5A)
- CYP19A1 (cytochrome P450 family 19 subfamily A member 1)
- FDX1 (ferredoxin 1)
- SLC6A12 (solute carrier family 6 member 12)
- ADAMDEC1 (ADAM like decysin 1)
- SDS (serine dehydratase)
- DNASE2B (deoxyribonuclease 2 beta)
- CCL22 (C-C motif chemokine ligand 22)
- CSF1 (colony stimulating factor 1)

Signature 2 from FANTOM (35):
CD163, LILRB4, ADCY3, ATP6V1H, SLC49A3, MMP8, ABCD1, CHIT1, DNASE2B, SLAMF8, SDS, ADAMDEC1, ACP2, SLC6A12, SLC1A2, VSIG4, MYOZ1, FKBP15, MSR1, ALCAM, HK3, CD84, CCL1, CXCL9, KCNMB1,
CYP19A1, SLC66A1, CCL22, CCL7, CLEC5A, HAMP, KCNJ1, NCAPH, BPI, LONRF3

Signature 3 from FANTOM (57):
ABCD1, ACP2, ADAMDEC1, ADCY3, ALCAM, ARHGEF11, ATP6AP2, ATP6V0A1, ATP6V1A, ATP6V1H, BCAP31, BPI, CCDC88A, CCL1, CCL22, CCL7, CD163, CD164, CD84, CHIT1, CIRSR, CLEC5A, CSF1, CXCL9, CYBB,
CYP19A1, DNASE2B, FDX1, FGR, FKBP15, HAMP, HK3, ITGAX, KCNJ1, KCNMB1, LILRB4, LONRF3, MAPK13, MARCO, MMP19, MMP8, MSR1, MYOZ1, NCAPH, NUMB, P2RX7, PCDHB11, SDS, SLAMF8, SLC11A1,
SLC1A2, SLC31A1, SLC49A3, SLC66A1, SLC6A12, STX4, VSIG4

Signature 1 from HPCA (123):
LONP1, HK3, NDUFAF1, NPTN, STYXL1, LAIR1, EFR3A, G6PC3, MS4A4A, CCR1, FERRY3, HAMP, RTN4, ATP6V1A, FEZ2, CD63, KLHL12, RAB5C, TNPO1, ATP2C1, TRAF3, TMBIM4, TMEM147, LILRB4, HMGCL,
PEX19, FKBP15, SLC31A1, VSIG4, HEXB, BTBD1, COX5B, TGOLN2, PTPN12, MLX, TULP4, MARCO, ZMPSTE24, LONRF3, ECHS1, KIFC3, DERA, ARSB, PSMD10, ACP2, NARS1, PEX14, TCEAL4, ATP6V0C, CCL7,
PRDX1, ADAMDEC1, BAG3, VTI1B, NSMAF, NDUFA8, STX4, SPIN1, NDUFS8, ACTR10, ITGAX, KCMF1, TMEM33, FDX1, ATP6V1D, GLRX2, BCAP31, CIRSR, ELOC, CYBB, LAMP1, MAPKAP1, SNUPN, CNIH4, HEXA,
SEPTIN10, CLIP1, MSR1, RENBP, PDCD6IP, CCL18, IGSF6, ATP6V1H, CLEC5A, NUDT9, MGST3, HSD17B12, ELOVL1, RALA, MAPK13, RAB1A, NOP10, GRB2, EMILIN1, SRC, COX15, QDPR, ATP6V1C1, IBTK, SDHB,
CHD9, MRTFB, AGPS, NSUN3, ZDHHC3, ZDHHC24, TM2D1, DBI, TMEM127, DNASE2B, HADHB, CETN2, STAM2, ATP6V1F, NDUFB6, TBC1D16, SLC49A3, SIGLEC9, SLC30A5, TNFRSF12A, SNX4, ACADVL, GSTO1

Signature 2 from HPCA (78):
- ACP2 (acid phosphatase 2, lysosomal)
- ADAMDEC1 (ADAM like decysin 1)
- AGPS (alkylglycerone phosphate synthase)
- ARSB (arylsulfatase B)
- ATP2C1 (ATPase secretory pathway Ca2+ transporting 1)
- ATP6V0C (ATPase H+ transporting V0 subunit c)
- ATP6V1A (ATPase H+ transporting V1 subunit A)
- ATP6V1C1 (ATPase H+ transporting V1 subunit C1)
- ATP6V1D (ATPase H+ transporting V1 subunit D)
- ATP6V1F (ATPase H+ transporting V1 subunit F)
- ATP6V1H (ATPase H+ transporting V1 subunit H)
- BCAP31 (B cell receptor associated protein 31)
- CCL7 (C-C motif chemokine ligand 7)
- CCR1 (C-C motif chemokine receptor 1)
- CD63 (CD63 molecule)
- CETN2 (centrin 2)
- CLEC5A (C-type lectin domain containing 5A)
- CNIH4 (cornichon family member 4)
- COX15 (cytochrome c oxidase assembly factor COX15)
- COX5B (cytochrome c oxidase subunit 5B)
- CYBB (cytochrome b-245 beta chain)
- DBI (diazepam binding inhibitor, acyl-CoA binding protein)
- DERA (deoxyribose-phosphate aldolase)
- DNASE2B (deoxyribonuclease 2 beta)
- ECHS1 (enoyl-CoA hydratase, short chain 1)
- EFR3A (EFR3 homolog A)
- ELOC (elongin C)
- ELOVL1 (ELOVL fatty acid elongase 1)
- EMILIN1 (elastin microfibril interfacer 1)
- FDX1 (ferredoxin 1)
- FERRY3 (FERRY endosomal RAB5 effector complex subunit 3)
- G6PC3 (glucose-6-phosphatase catalytic subunit 3)
- GLRX2 (glutaredoxin 2)
- GSTO1 (glutathione S-transferase omega 1)
- HAMP (hepcidin antimicrobial peptide)
- HEXB (hexosaminidase subunit beta)
- IGSF6 (immunoglobulin superfamily member 6)
- LAIR1 (leukocyte associated immunoglobulin like receptor 1)
- LAMP1 (lysosome associated membrane protein 1)
- LILRB4 (leukocyte immunoglobulin like receptor B4)
- LONRF3 (LON peptidase N-terminal domain and ring finger 3)
- MAPK13 (mitogen-activated protein kinase 13)
- MAPKAP1 (MAPK associated protein 1)
- MARCO (macrophage receptor with collagenous structure)
- MGST3 (microsomal glutathione S-transferase 3)
- MLX (MAX dimerization protein MLX)
- MS4A4A (membrane spanning 4-domains A4A)
- MSR1 (macrophage scavenger receptor 1)
- NDUFA8 (NADH:ubiquinone oxidoreductase subunit A8)
- NDUFAF1 (NADH:ubiquinone oxidoreductase complex assembly factor 1)
- NDUFS8 (NADH:ubiquinone oxidoreductase core subunit S8)
- NPTN (neuroplastin)
- NSMAF (neutral sphingomyelinase activation associated factor)
- NUDT9 (nudix hydrolase 9)
- PEX19 (peroxisomal biogenesis factor 19)
- PRDX1 (peroxiredoxin 1)
- PSMD10 (proteasome 26S subunit, non-ATPase 10)
- PTPN12 (protein tyrosine phosphatase non-receptor type 12)
- RAB1A (RAB1A, member RAS oncogene family)
- RALA (RAS like proto-oncogene A)
- RENBP (renin binding protein)
- RTN4 (reticulon 4)
- SDHB (succinate dehydrogenase complex iron sulfur subunit B)
- SEPTIN10 (septin 10)
- SIGLEC9 (sialic acid binding Ig like lectin 9)
- SLC30A5 (solute carrier family 30 member 5)
- SLC31A1 (solute carrier family 31 member 1)
- SLC49A3 (solute carrier family 49 member 3)
- STX4 (syntaxin 4)
- TBC1D16 (TBC1 domain family member 16)
- TMEM147 (transmembrane protein 147)
- TMEM33 (transmembrane protein 33)
- TNFRSF12A (TNF receptor superfamily member 12A)
- TRAF3 (TNF receptor associated factor 3)
- VSIG4 (V-set and immunoglobulin domain containing 4)
- VTI1B (vesicle transport through interaction with t-SNAREs 1B)
- ZDHHC24 (zDHHC palmitoyltransferase 24)
- ZDHHC3 (zDHHC palmitoyltransferase 3)

Signature 3 from HPCA (114):
- ACADVL (acyl-CoA dehydrogenase very long chain)
- ACP2 (acid phosphatase 2, lysosomal)
- ACTR10 (actin related protein 10)
- ADAMDEC1 (ADAM like decysin 1)
- AGPS (alkylglycerone phosphate synthase)
- ARSB (arylsulfatase B)
- ATP2C1 (ATPase secretory pathway Ca2+ transporting 1)
- ATP6V0C (ATPase H+ transporting V0 subunit c)
- ATP6V1A (ATPase H+ transporting V1 subunit A)
- ATP6V1C1 (ATPase H+ transporting V1 subunit C1)
- ATP6V1D (ATPase H+ transporting V1 subunit D)
- ATP6V1F (ATPase H+ transporting V1 subunit F)
- ATP6V1H (ATPase H+ transporting V1 subunit H)
- BCAP31 (B cell receptor associated protein 31)
- BTBD1 (BTB domain containing 1)
- C7orf25 (chromosome 7 open reading frame 25)
- CCL7 (C-C motif chemokine ligand 7)
- CCR1 (C-C motif chemokine receptor 1)
- CD63 (CD63 molecule)
- CEPT1 (choline/ethanolamine phosphotransferase 1)
- CETN2 (centrin 2)
- CLEC5A (C-type lectin domain containing 5A)
- CLIP1 (CAP-Gly domain containing linker protein 1)
- CNIH4 (cornichon family member 4)
- COX15 (cytochrome c oxidase assembly factor COX15)
- COX5B (cytochrome c oxidase subunit 5B)
- CYBB (cytochrome b-245 beta chain)
- DBI (diazepam binding inhibitor, acyl-CoA binding protein)
- DERA (deoxyribose-phosphate aldolase)
- DNASE2B (deoxyribonuclease 2 beta)
- ECHS1 (enoyl-CoA hydratase, short chain 1)
- EFR3A (EFR3 homolog A)
- ELOC (elongin C)
- ELOVL1 (ELOVL fatty acid elongase 1)
- EMILIN1 (elastin microfibril interfacer 1)
- FDX1 (ferredoxin 1)
- FERRY3 (FERRY endosomal RAB5 effector complex subunit 3)
- FKBP15 (FKBP prolyl isomerase family member 15)
- G6PC3 (glucose-6-phosphatase catalytic subunit 3)
- GLRX2 (glutaredoxin 2)
- GRB2 (growth factor receptor bound protein 2)
- GSTO1 (glutathione S-transferase omega 1)
- HADHB (hydroxyacyl-CoA dehydrogenase trifunctional multienzyme complex subunit beta)
- HAMP (hepcidin antimicrobial peptide)
- HCCS (holocytochrome c synthase)
- HEXA (hexosaminidase subunit alpha)
- HEXB (hexosaminidase subunit beta)
- HK3 (hexokinase 3)
- HMGCL (3-hydroxy-3-methylglutaryl-CoA lyase)
- IGSF6 (immunoglobulin superfamily member 6)
- ITGAX (integrin subunit alpha X)
- KCMF1 (potassium channel modulatory factor 1)
- LAIR1 (leukocyte associated immunoglobulin like receptor 1)
- LAMP1 (lysosome associated membrane protein 1)
- LILRB4 (leukocyte immunoglobulin like receptor B4)
- LONRF3 (LON peptidase N-terminal domain and ring finger 3)
- MAPK13 (mitogen-activated protein kinase 13)
- MAPKAP1 (MAPK associated protein 1)
- MARCO (macrophage receptor with collagenous structure)
- MGST3 (microsomal glutathione S-transferase 3)
- MLX (MAX dimerization protein MLX)
- MRTFB (myocardin related transcription factor B)
- MS4A4A (membrane spanning 4-domains A4A)
- MSR1 (macrophage scavenger receptor 1)
- NDUFA8 (NADH:ubiquinone oxidoreductase subunit A8)
- NDUFAF1 (NADH:ubiquinone oxidoreductase complex assembly factor 1)
- NDUFS8 (NADH:ubiquinone oxidoreductase core subunit S8)
- NPTN (neuroplastin)
- NSMAF (neutral sphingomyelinase activation associated factor)
- NSUN3 (NOP2/Sun RNA methyltransferase 3)
- NUDT9 (nudix hydrolase 9)
- PANK3 (pantothenate kinase 3)
- PDCD6IP (programmed cell death 6 interacting protein)
- PEX19 (peroxisomal biogenesis factor 19)
- PRDX1 (peroxiredoxin 1)
- PSMD10 (proteasome 26S subunit, non-ATPase 10)
- PTPN12 (protein tyrosine phosphatase non-receptor type 12)
- QDPR (quinoid dihydropteridine reductase)
- RAB1A (RAB1A, member RAS oncogene family)
- RALA (RAS like proto-oncogene A)
- RENBP (renin binding protein)
- RTN4 (reticulon 4)
- SDHB (succinate dehydrogenase complex iron sulfur subunit B)
- SEPTIN10 (septin 10)
- SETD3 (SET domain containing 3, actin N3(tau)-histidine methyltransferase)
- SIGLEC9 (sialic acid binding Ig like lectin 9)
- SLC25A24 (solute carrier family 25 member 24)
- SLC30A5 (solute carrier family 30 member 5)
- SLC31A1 (solute carrier family 31 member 1)
- SLC49A3 (solute carrier family 49 member 3)
- SNX4 (sorting nexin 4)
- SPIN1 (spindlin 1)
- SRC (SRC proto-oncogene, non-receptor tyrosine kinase)
- STAM2 (signal transducing adaptor molecule 2)
- STX4 (syntaxin 4)
- TBC1D16 (TBC1 domain family member 16)
- TGOLN2 (trans-golgi network protein 2)
- TM2D1 (TM2 domain containing 1)
- TMEM115 (transmembrane protein 115)
- TMEM127 (transmembrane protein 127)
- TMEM147 (transmembrane protein 147)
- TMEM33 (transmembrane protein 33)
- TNFRSF12A (TNF receptor superfamily member 12A)
- TNPO1 (transportin 1)
- TRAF3 (TNF receptor associated factor 3)
- TRAPPC3 (trafficking protein particle complex subunit 3)
- TULP4 (TUB like protein 4)
- UQCRC2 (ubiquinol-cytochrome c reductase core protein 2)
- USF2 (upstream transcription factor 2, c-fos interacting)
- VSIG4 (V-set and immunoglobulin domain containing 4)
- VTI1B (vesicle transport through interaction with t-SNAREs 1B)
- ZDHHC24 (zDHHC palmitoyltransferase 24)
- ZDHHC3 (zDHHC palmitoyltransferase 3)
- ZMPSTE24 (zinc metallopeptidase STE24)

Signature 1 from IRIS (37):
LONRF3 LILRB4 ATP6V1H MSR1 VSIG4 FDX1 M6PR CYP19A1 SLC30A5 DNASE2B LONP1 KCNJ1 ACP2 SLC6A12 ADAMDEC1 SLC31A1 CD84 COX5B FKBP15 ABCD1 HEXA SLC49A3 SLC66A1 CHIT1 LDHAL6B
ATP6V1A STX18 CLCN7 SDS TPP1 CD164 CLEC5A MYOZ1 HK3 TGOLN2 ADCY3 ATP6AP2

Signature 2 from IRIS (79):
NUMB MTMR14 CYP19A1 P2RX7 ATP6V0A1 LONRF3 MTHFR CCDC88A ATP6V1E1 CD63 SLC6A12 FKBP15 STX18 TSPO ATP6V1H BCAP31 TPP1 COX5B ELOC DNASE2B CD164 HAMP ABCD1 SH3GLB1 SPRING1
SLC30A5 ITGAX IL17RA CYBB MMP19 TGOLN2 VSIG4 CSF1 ALCAM SLAMF8 CD84 CIRSR CLEC5A ADCY3 SDS ATOX1 CPNE6 CHIT1 MAPK13 SLC49A3 PTPRA HK3 ATP6V0C TMEM33 FDX1
HTT ARSB ARHGEF11 ADAMDEC1 ATP6V1A LONP1 BPI MUL1 LAMP1 STX4 ACP2 LDHAL6B M6PR LILRB4 TTLL4 MYOZ1 ZDHHC24 SLC31A1 HEXA NRBP1 SLC38A7 ATP6AP2 SLC1A2 CLCN7 KCNJ1
SLC66A1 RABGGTA VPS53 MSR1

Signature 3 from IRIS (17):
- FDX1 (ferredoxin 1)
- ACP2 (acid phosphatase 2, lysosomal)
- CLEC5A (C-type lectin domain containing 5A)
- SLC6A12 (solute carrier family 6 member 12)
- VSIG4 (V-set and immunoglobulin domain containing 4)
- MYOZ1 (myozenin 1)
- MSR1 (macrophage scavenger receptor 1)
- SDS (serine dehydratase)
- HAMP (hepcidin antimicrobial peptide)
- DNASE2B (deoxyribonuclease 2 beta)
- CD84 (CD84 molecule)
- HK3 (hexokinase 3)
- ADAMDEC1 (ADAM like decysin 1)
- CSF1 (colony stimulating factor 1)
- CHIT1 (chitinase 1)
- CCL22 (C-C motif chemokine ligand 22)
- CYP19A1 (cytochrome P450 family 19 subfamily A member 1)
